Kinase: CDC42BPB (CDC42 binding protein kinase beta)
Organism: Homo sapiens
Source: KEA3, prePPI library
Content: binding partners predicted by PrePPI

Interacting proteins (415):
TNK2, PINK1, CRB1, PLK1, SMAD3, SMG5, MAP3K2, IRS1, LATS1, STK38, RICTOR, RASA1, GTF2F1, RHOA, DSTYK, PTPN11, GAK, MAP3K4, STK25, BRAF, MARK1, CYTH2, SQSTM1, DYNC1H1, NRK,
LLGL1, GPR65, OPHN1, RALA, MAPK8IP3, SPTAN1, CDK14, MAP2K7, MTOR, YWHAB, PIM1, CSNK1D, YWHAQ, SPN, SIPA1L1, CCKAR, PLK2, CSK, PKN2, ILK, CSNK2A3, ERBIN, IRAK1, CDC42BPG, GNAI2,
MAP7, PRKCG, CCND1, LURAP1, LATS2, YWHAZ, CLASP2, BMPR2, WASL, LYN, FSCN1, PRKCQ, CDK13, GRK4, SFN, CAMKK2, PRKCD, CSNK1A1L, SPTBN1, CDK5, MARK2, TAOK1, RHOG, DCLK1, AURKA,
ULK1, CAMK2D, DCLK2, JAK2, CDC42, TNIK, ABL2, IGF1R, CLK3, SCRIB, MAST1, CLK2, PTK2, CDK4, CHEK1, KDM4B, AKT3, KALRN, GRK5, NUAK1, NEK9, AKT1, RND1, PLEK, ACTN4,
MAP3K12, TPM3, PKN1, INSR, SORBS3, PHKG1, STK4, IKBKB, SMARCC1, ERBB2, DVL3, LRRK1, CUL3, SPTBN2, CDC42BPA, RAC1, ARHGAP17, MADD, STK11, MKNK2, PRKAR1B, LGR4, BRCA1, PKN3, MAP3K14,
ARAP1, S100A9, ABL1, CDK11B, CDK1, CAMK2G, PTK7, PIK3R4, DIAPH1, RPS6KA2, SH2B2, GNB1, JAK1, PRKCH, PRKG1, ARAF, MYLK, ERBB3, CDK9, RAC3, SNAP91, PDGFRB, DAPK2, SRC, INF2,
YES1, MAP3K10, ANTXR1, SPTBN4, SPTB, MAP3K3, GRK2, ATP2C1, PKM, FLNA, MSN, SHH, MAP3K5, APP, LURAP1L, HIPK2, FLNB, NLK, GRB2, MINK1, RIPK3, PAK3, MAP2K2, NCK1, MAP4K1,
CDK5R1, ROCK2, BMPR1A, PRKCA, KRAS, CSNK1A1, PRKG2, CSNK1G2, SPTA1, STK26, BRSK2, JAK3, SP1, RPS6KB1, RXRB, ZW10, WAS, EP300, MAP3K13, PRKAR2B, MAP3K20, STAT1, PDPK1, DCD, CSNK2A1,
ROCK1, RND3, MAP2K1, CFL1, DLG1, PCNX3, BRSK1, HSPA4, RYK, PARD3, NRAS, PAK6, MAP3K8, MAPK3, MAP4K5, CASK, EXOC4, NRBP1, VARS1, SHC1, TEC, EZR, OOEP, PRKACB, BCAR1,
MAP3K11, TLN1, RET, STK24, DDX21, MAPKAPK5, RPL3, YWHAE, CAP1, MAP3K1, PRKACA, CTNNB1, FYN, LIMK1, SNRK, TRIM28, TAOK2, PAN3, RHOQ, BTK, GRK6, APC, SMARCC2, PTK2B, CUL4B,
RPS6KB2, MAPK14, FGF7, EPB41L1, SMARCA4, CCNB1, TESK1, CLIC4, PRICKLE2, ANK1, CRK, ABI1, TOR1AIP1, RIPK1, ARHGEF11, PRKCZ, NCK2, MAPK8IP1, TBK1, INPPL1, ACVR1, RHOC, RAF1, SPDL1, PAFAH1B1,
DOCK2, HDAC1, MYO18A, MAST3, CLASP1, ORC2, NUAK2, SIRT1, MAP2K3, PRKAA1, RPS6KA4, FOXF1, TJP1, MAP4K3, PSKH1, RAD21, CDC42BPB, NEK6, RPL35, AKT2, CAMK1, MAP3K6, TGFBR2, MYH9, PRKCB,
NDE1, FGFR2, LAMA1, MAP3K7, TRAF6, RPS6KA6, CDK2, STAT3, ERN1, PAK1, BRIX1, MARK4, CAMK2A, NDC80, MARK3, EIF2AK2, MAPKAPK2, FERMT1, MAST2, DMPK, DAPK1, CAPN10, GUCY2F, HRAS, CSNK1G1,
RPS6KA1, NEK2, RPS6KA3, MKNK1, ARRB1, BMX, ESPN, ARHGEF18, HIPK3, FGFR1, CDC37, ULK2, MAP4K2, FGF10, OXSR1, ERN2, CDK11A, MAP3K15, TRIP10, MAP2K5, EGFR, CALR, PACSIN2, YWHAH, DTNBP1,
NTRK1, RAN, MAPK6, EPHA4, MAPK1, PHKG2, TAOK3, MAPK8, KRT78, CCL4, ITK, MATK, BCR, EPS8, GSK3A, LLGL2, STK38L, EPB41, YWHAG, SPTBN5, AAK1, GNA11, ARHGEF2, PRKD1, CAP2,
TERF1, ADD1, GSK3B, MAPK9, MAPRE1, PRKAR2A, TGFBR1, CSNK1E, ARHGAP26, DOCK7, PHACTR3, TLK1, DAPK3, BMPR1B, TPM1, STK3, CDK16, DDR2, PAK4, TRIB3, PRKCE, PRKACG, PAK2, PARD6B, DICER1,
CHUK, SRPK1, ATM, INKA2, PRKCI, SRPK2, STRN4, UBXN2B, RAC2, TRIO, LIMK2, PXK, TSC2, EPHB6, CAMKK1
